# large vacuoles present in decreased numbers during vegetative growth

Organism: Schizosaccharomyces pombe
Source: PomBase single-locus phenotype annotations

A cell phenotype observed in the vegetative growth phase of the life cycle in which a cell contains fewer, but larger, vacuoles than normal.

Genes whose perturbation gives this phenotype (6):
- pik3 (phosphatidylinositol 3-kinase Pik3): pik3delta (deletion, microscopy) PMID:31941401
- atg6 (beclin family protein): atg6delta (deletion, microscopy) PMID:31941401
- ypt4 (GTPase Ypt4): ypt4delta (deletion, microscopy) PMID:9443913
- ptc4 (mitochondrial serine/threonine protein phosphatase PP2C catalytic subunit Ptc4): ptc4+ (wild_type, Overexpression, microscopy) PMID:10436019
- vps38 (phophatidylinositol 3-kinase complex subunit Vps38): vps38delta (deletion, microscopy) PMID:31941401
- vps15 (serine/threonine protein kinase Vps15): vps15delta (deletion, microscopy) PMID:31941401

Identifier: FYPO:0002795
Synonyms: enlarged vacuoles present in decreased numbers during vegetative growth; large vacuoles present in reduced numbers during vegetative growth
Parent terms: is a large vacuoles during vegetative growth; is a vacuoles present in decreased numbers during vegetative growth
